microRNA set: methionine adenosyltransferase complex (GO:0048269)
Species: Homo sapiens
Database: miEAA, GO Annotations indirect mature

microRNAs (151):
hsa-miR-6791-5p, hsa-miR-143-5p, hsa-miR-6809-3p, hsa-miR-3160-5p, hsa-miR-548c-3p, hsa-miR-7106-5p, hsa-miR-6732-3p, hsa-miR-7151-3p, hsa-miR-6794-5p, hsa-miR-510-5p, hsa-miR-5698, hsa-miR-4768-5p, hsa-miR-1249-5p, hsa-miR-3944-5p, hsa-miR-4653-3p, hsa-miR-4300, hsa-miR-548at-3p, hsa-miR-492, hsa-miR-222-3p, hsa-miR-3911, hsa-miR-4668-5p, hsa-miR-548e-5p, hsa-miR-5692a, hsa-miR-21-3p, hsa-miR-1276,
hsa-miR-512-5p, hsa-miR-3689c, hsa-miR-6792-3p, hsa-miR-4691-5p, hsa-miR-30b-3p, hsa-miR-6864-5p, hsa-miR-6129, hsa-miR-6823-5p, hsa-miR-4739, hsa-miR-6797-5p, hsa-miR-5196-5p, hsa-miR-375-3p, hsa-miR-3689b-3p, hsa-miR-4756-5p, hsa-miR-3179, hsa-miR-670-3p, hsa-miR-876-5p, hsa-miR-4292, hsa-miR-6749-3p, hsa-miR-4716-3p, hsa-miR-2052, hsa-miR-7161-3p, hsa-miR-4510, hsa-miR-765, hsa-miR-4535,
hsa-miR-30a-5p, hsa-miR-5193, hsa-miR-3126-3p, hsa-miR-6833-3p, hsa-miR-484, hsa-miR-6780b-5p, hsa-miR-6499-3p, hsa-miR-4723-5p, hsa-miR-26b-5p, hsa-miR-142-5p, hsa-miR-6783-5p, hsa-miR-377-3p, hsa-miR-4732-3p, hsa-miR-3192-5p, hsa-miR-1238-3p, hsa-miR-6726-5p, hsa-miR-1298-3p, hsa-miR-6801-5p, hsa-miR-186-5p, hsa-miR-4728-5p, hsa-miR-660-3p, hsa-miR-3689a-3p, hsa-miR-424-3p, hsa-miR-3679-5p, hsa-miR-4271,
hsa-miR-495-3p, hsa-miR-6861-3p, hsa-miR-6130, hsa-miR-6133, hsa-miR-6127, hsa-miR-4747-5p, hsa-miR-196b-5p, hsa-miR-548t-3p, hsa-miR-3156-5p, hsa-miR-664a-3p, hsa-miR-6779-5p, hsa-miR-324-3p, hsa-let-7b-5p, hsa-miR-659-5p, hsa-miR-146b-3p, hsa-miR-4465, hsa-miR-326, hsa-miR-1343-5p, hsa-miR-7111-5p, hsa-miR-106b-5p, hsa-miR-3936, hsa-miR-3613-3p, hsa-miR-4258, hsa-miR-7515, hsa-miR-1297,
hsa-miR-4774-5p, hsa-miR-631, hsa-miR-4725-3p, hsa-miR-548ay-3p, hsa-miR-3133, hsa-miR-5697, hsa-miR-548ap-3p, hsa-miR-4694-3p, hsa-miR-4490, hsa-miR-26a-5p, hsa-miR-6131, hsa-miR-221-3p, hsa-miR-504-5p, hsa-miR-6825-5p, hsa-miR-335-5p, hsa-miR-193b-3p, hsa-miR-1321, hsa-miR-5680, hsa-miR-548aa, hsa-miR-548at-5p, hsa-miR-888-3p, hsa-miR-4776-5p, hsa-miR-1185-5p, hsa-miR-548as-3p, hsa-miR-5701,
hsa-miR-6883-5p, hsa-miR-125a-5p, hsa-miR-1273h-5p, hsa-miR-3155b, hsa-miR-6870-5p, hsa-miR-485-3p, hsa-miR-3155a, hsa-miR-510-3p, hsa-miR-4487, hsa-miR-101-5p, hsa-miR-4302, hsa-miR-3661, hsa-miR-3167, hsa-miR-6785-5p, hsa-miR-5590-3p, hsa-miR-155-5p, hsa-miR-6780a-5p, hsa-miR-5591-5p, hsa-miR-7847-3p, hsa-miR-149-3p, hsa-miR-340-5p, hsa-miR-6894-5p, hsa-miR-6799-5p, hsa-miR-29b-1-5p, hsa-miR-920,
hsa-miR-939-5p
